onycholysis
Homo sapiens, Harmonizome dataset HPO Gene-Disease Associations

Detachment of the nail from the nail bed. (Human Phenotype Ontology, HP_0001806)

Link: http://compbio.charite.de/hpoweb/showterm?id=HP:0001806
Set type: phenotype
Association: gene-phenotype associations by mapping disease genes to disease phenotypes
Measurement: association by data aggregation

Genes (9):
- CDSN (corneodesmosin)
- FZD6 (frizzled class receptor 6)
- GJB6 (gap junction protein beta 6)
- KRT85 (keratin 85)
- LAMA3 (laminin subunit alpha 3)
- LAMB3 (laminin subunit beta 3)
- LAMC2 (laminin subunit gamma 2)
- UROD (uroporphyrinogen decarboxylase)
- WNT10A (Wnt family member 10A)
